# PMC7479443 F1

Organism: Homo sapiens
Source: Enrichr library PFOCR Pathways 2023
Set type: genes read from a pathway figure of a published paper
Resource: https://pfocr.wikipathways.org/

Genes (9):
ADSL, ADSS2, APRT, ATIC, CALR, GART, GMPS, PAICS, PPAT

Study: PMC7479443
